# Paroxysmal vertigo

Organism: Homo sapiens
Source: Human Phenotype Ontology gene annotations

Paroxysmal episodes of vertigo.

Genes with this phenotype in their diseases (19):
- SDHAF2 (succinate dehydrogenase complex assembly factor 2): Hereditary pheochromocytoma-paraganglioma (ORPHA:29072, frequent)
- DNMT3A (DNA methyltransferase 3 alpha): Sporadic pheochromocytoma/secreting paraganglioma (ORPHA:276621, frequent)
- SDHC (succinate dehydrogenase complex subunit C): Hereditary pheochromocytoma-paraganglioma (ORPHA:29072, frequent)
- CACNB4 (calcium voltage-gated channel auxiliary subunit beta 4): epilepsy, idiopathic generalized, susceptibility to, 9 (OMIM:607682, 2/11)
- SDHA (succinate dehydrogenase complex flavoprotein subunit A): Hereditary pheochromocytoma-paraganglioma (ORPHA:29072, frequent)
- FH (fumarate hydratase): Hereditary pheochromocytoma-paraganglioma (ORPHA:29072, frequent)
- VHL (von Hippel-Lindau tumor suppressor): Hereditary pheochromocytoma-paraganglioma (ORPHA:29072, frequent); Sporadic pheochromocytoma/secreting paraganglioma (ORPHA:276621, frequent)
- TMEM127 (transmembrane protein 127): Hereditary pheochromocytoma-paraganglioma (ORPHA:29072, frequent)
- DLST (dihydrolipoamide S-succinyltransferase): Hereditary pheochromocytoma-paraganglioma (ORPHA:29072, frequent)
- KIF1B (kinesin family member 1B): Hereditary pheochromocytoma-paraganglioma (ORPHA:29072, frequent)
- MDH2 (malate dehydrogenase 2): Hereditary pheochromocytoma-paraganglioma (ORPHA:29072, frequent)
- NF1 (neurofibromin 1): Hereditary pheochromocytoma-paraganglioma (ORPHA:29072, frequent)
- SDHD (succinate dehydrogenase complex subunit D): Hereditary pheochromocytoma-paraganglioma (ORPHA:29072, frequent); Sporadic pheochromocytoma/secreting paraganglioma (ORPHA:276621, frequent)
- SDHB (succinate dehydrogenase complex iron sulfur subunit B): Hereditary pheochromocytoma-paraganglioma (ORPHA:29072, frequent); Sporadic pheochromocytoma/secreting paraganglioma (ORPHA:276621, frequent)
- SCN2A (sodium voltage-gated channel alpha subunit 2): episodic ataxia, type 9 (OMIM:618924, 2/4)
- MAX (MYC associated transcriptional regulator X): Hereditary pheochromocytoma-paraganglioma (ORPHA:29072, frequent)
- SLC25A11 (solute carrier family 25 member 11): Hereditary pheochromocytoma-paraganglioma (ORPHA:29072, frequent)
- RET (ret proto-oncogene): Hereditary pheochromocytoma-paraganglioma (ORPHA:29072, frequent); Sporadic pheochromocytoma/secreting paraganglioma (ORPHA:276621, frequent)
- EPAS1 (endothelial PAS domain protein 1): Sporadic pheochromocytoma/secreting paraganglioma (ORPHA:276621, frequent)

Identifier: HP:0010532
Parent terms: is a Vertigo
